Curated Gene Ontology annotations of one organism
Evidence codes: EXP inferred from experiment; IDA direct assay; ISS sequence or structural similarity

extracellular region (cellular component, GO:0005576)
- C0HL73 (Nigrocin-2GRb): located in, ISS
- C0HL68 (Esculentin-1GRa): located in, EXP PMID:16621155
- C0HL70 (Brevinin-2GRb): located in, ISS
- P85070 (Nigrocin-2GRc): located in, IDA PMID:16487561
- C0HL69 (Brevinin-2GRa): located in, EXP PMID:16621155
- C0HL72 (Brevinin-1GRa): located in, EXP PMID:16621155
- P85071 (Nigrocin-2GRa): located in, IDA PMID:16487561
- C0HL71 (Brevinin-2GRc): located in, EXP PMID:16621155

cytolysis in another organism (biological process, GO:0051715)
- C0HL73: involved in, IDA in interaction with taxon 9606 PMID:16621155

defense response to Gram-negative bacterium (biological process, GO:0050829)
- C0HL73: involved in, IDA in interaction with taxon 562 PMID:16621155
- C0HL68: involved in, IDA in interaction with taxon 562 PMID:16621155
- C0HL70: involved in, IDA in interaction with taxon 562 PMID:16621155
- P85070: involved in, IDA PMID:16487561
- C0HL69: involved in, IDA in interaction with taxon 562 PMID:16621155
- C0HL72: involved in, IDA in interaction with taxon 562 PMID:16621155
- P85071: involved in, IDA PMID:16487561
- C0HL71: involved in, IDA in interaction with taxon 562 PMID:16621155

defense response to Gram-positive bacterium (biological process, GO:0050830)
- C0HL73: involved in, IDA in interaction with taxon 1280 PMID:16621155
- C0HL68: involved in, IDA in interaction with taxon 1280 PMID:16621155
- C0HL70: involved in, IDA in interaction with taxon 1280 PMID:16621155
- P85070: involved in, IDA PMID:16487561
- C0HL69: involved in, IDA in interaction with taxon 1280 PMID:16621155
- C0HL72: involved in, IDA in interaction with taxon 1280 PMID:16621155
- P85071: involved in, IDA PMID:16487561
- C0HL71: involved in, IDA in interaction with taxon 1280 PMID:16621155

defense response to fungus (biological process, GO:0050832)
- C0HL73: involved in, IDA in interaction with taxon 5476 PMID:16621155

hemolysis in another organism (biological process, GO:0044179)
- P85070: involved in, IDA in interaction with taxon 9986 PMID:16487561
- P85071: NOT involved in, IDA in interaction with taxon 9986 PMID:16487561

killing of cells of another organism (biological process, GO:0031640)
- C0HL73: involved in, IDA in interaction with taxon 562 PMID:16621155; involved in, IDA in interaction with taxon 1280 PMID:16621155; involved in, IDA in interaction with taxon 5476 PMID:16621155
- C0HL68: involved in, IDA in interaction with taxon 562 PMID:16621155; involved in, IDA in interaction with taxon 1280 PMID:16621155
- C0HL70: involved in, IDA in interaction with taxon 562 PMID:16621155; involved in, IDA in interaction with taxon 1280 PMID:16621155
- C0HL69: involved in, IDA in interaction with taxon 562 PMID:16621155; involved in, IDA in interaction with taxon 1280 PMID:16621155
- C0HL72: involved in, IDA in interaction with taxon 562 PMID:16621155; involved in, IDA in interaction with taxon 1280 PMID:16621155
- C0HL71: involved in, IDA in interaction with taxon 562 PMID:16621155; involved in, IDA in interaction with taxon 1280 PMID:16621155

Organism: Odorrana grahami
